# abnormal granulocyte differentiation

Organism: Mus musculus (genes given as human orthologs)
Source: Harmonizome dataset MPO Gene-Phenotype Associations
Set type: phenotype
Association: gene-phenotype associations from phenotyping studies of knockout mice
Measurement: association by various assays depending on phenotype

atypical production of or inability to produce leukocytes that have abundant granules in the cytoplasm, including basophils, neutrophils, and eosinophils (Mammalian Phenotype Ontology, MP_0008111)

Genes (30):
CEBPE CSF3R CXCR2 GAB2 GFI1 GIT2 IKZF1 IL10RB IL17RA IL3 INPP5D KMT2E LBR MECOM MIR223 NFKBIA NPM1 NRAS PLA2G3 PLA2G4A PLCD1 PLSCR1 PTPRC RAC2 SENP1
SH2B3 SIGLEC8 SIN3B SPI1 STAT5A

Link: http://www.informatics.jax.org/searches/Phat.cgi?id=MP:0008111
